# Cerebriform connective tissue nevus

Organism: Homo sapiens
Source: Human Phenotype Ontology gene annotations

The cerebriform connective tissue nevus (CCTN) is one of the most characteristic skin findings. It commonly occurs on the soles of the feet, and frequently causes problems because of pain, pruritus, infection, bleeding,exudation, odor, and walking impairment.

Genes with this phenotype in their diseases (1):
- AKT1 (AKT serine/threonine kinase 1): Proteus syndrome (OMIM:176920, 2/2); Proteus syndrome (ORPHA:744, frequent)

Identifier: HP:6000009
Parent terms: is a Abnormality of connective tissue
